Organism: Homo sapiens
Source: GenCC gene-disease validity submissions

Genes (3):
- ATXN7L3 (ataxin 7 like 3): strong (autosomal dominant, PanelApp Australia) PMID:38753057
- PRMT9 (protein arginine methyltransferase 9): limited (autosomal recessive, PanelApp Australia) PMID:38561334
- FAM177A1 (family with sequence similarity 177 member A1): strong (autosomal recessive, PanelApp Australia) PMID:25558065 PMID:38767059

Disease: Mendelian neurodevelopmental disorder
Identifier: MONDO:0100500
